GOBP_MESENCHYMAL_STEM_CELL_PROLIFERATION
Homo sapiens, MSigDB 2026.2.Hs, GO biological process

mesenchymal stem cell proliferation

Exact source: GO:0097168

Members (12):
CCNE1 CITED1 FERMT2 LTBP3 MIR16-1 MIR181A2 MIR29B1 PRNP SIX2 TGFB1 TGFBR1 VEGFC
